Organism: Saccharomyces cerevisiae S288C
Source: Alliance of Genome Resources disease annotations
Evidence codes: IEA electronic annotation

Associated genes (1):
- MPC1 (pyruvate transporter MPC1): implicated via orthology, IEA based on MPC1 (Hsa), Mpc1 (Dme)

Disease: mitochondrial pyruvate carrier deficiency
A mitochondrial metabolism disease that is characterized by delayed psychomotor development and lactic acidosis with a normal lactate/pyruvate ratio resulting from impaired mitochondrial pyruvate oxidation and has material basis in homozygous mutation in the BRP44L gene on chromosome 6q27.
Identifier: DOID:0080363
Synonyms: MPC1-RELATED CONDITION; MPYCD
Parent terms: is a autosomal recessive disease; is a lactic acidosis; is a mitochondrial metabolism disease; is a Pyruvate Metabolism, Inborn Errors; is a Psychomotor Disorders
